Organism: Homo sapiens
Source: Harmonizome dataset GO Biological Process Annotations 2025
Set type: biological process
Association: gene-biological process associations from curated gene annotations
Measurement: association by literature curation

Genes (51):
APP, BBS4, BGLAP, C12orf57, C5AR1, CBR3, CHD7, CHMP2B, CHRFAM7A, CHRNA4, CHRNB2, CTNS, CUX2, CYFIP1, DGCR2, DOP1B, FAM107A, GNAS, GPR155, GPR158, GRM5, HLA-DRA, HOXA1, INS, JAKMIP1,
LCE1D, LHCGR, LINS1, MAGT1, METTL23, MFSD2A, MOGAT3, NF1, NIPBL, NSUN5, OR52B4, PTCHD1, RP9, SETD5, SHROOM4, SLC1A4, SLC8A2, SOBP, ST3GAL4, STON1-GTF2A1L, STRA6, TAAR5, TMPRSS11E, TNF, TTC8,
TUSC3

Gene list: cognition
Intellectual or mental process whereby an organism becomes aware of or obtains knowledge. (Experimental Factor Ontology, EFO_0003925)
Link: http://amigo.geneontology.org/amigo/term/GO:0050890
